# transition metal ion binding

Organism: Danio rerio
Source: Gene Ontology annotations
Aspect: molecular function
Further genes annotated only to more specific terms: 791
Evidence codes: IEA electronic annotation

Binding to a transition metal ions; a transition metal is an element whose atom has an incomplete d-subshell of extranuclear electrons, or which gives rise to a cation or cations with an incomplete d-subshell. Transition metals often have more than one valency state. Biologically relevant transition metals include vanadium, manganese, iron, copper, cobalt, nickel, molybdenum and silver.

Genes annotated directly: enables, IEA (6):
- s100t (S100 calcium binding protein T)
- s100a11 (S100 calcium binding protein A11)
- s100s (S100 calcium binding protein S)
- s100w (S100 calcium binding protein W)
- aplp2 (amyloid beta precursor like protein 2)
- aplp1 (amyloid beta precursor like protein 1)

Identifier: GO:0046914
Parent terms: is a metal ion binding
Child terms with annotated genes: iron ion binding (119); copper ion binding (21); zinc ion binding (632); nickel cation binding (2); manganese ion binding (23); molybdenum ion binding (4); cobalt ion binding (1)
